Organism: Rattus norvegicus
Source: Gene Ontology annotations
Aspect: biological process
Evidence codes: IEA electronic annotation; ISO sequence orthology

Genes annotated directly (5):
- Nfix (nuclear factor I X): involved in, ISO
- Eng (endoglin): involved in, ISO
- Tbx3 (T-box transcription factor 3): involved in, IEA; ISO
- Bmp2 (bone morphogenetic protein 2): involved in, ISO
- Tbx2 (T-box transcription factor 2): involved in, IEA; ISO

GO term: atrioventricular canal morphogenesis
The developmental process by which an atrioventricular canal is generated and organized.
Identifier: GO:1905222
Synonyms: atrial canal morphogenesis; atrio-ventricular canal morphogenesis; AV canal morphogenesis; AVC morphogenesis
Parent terms: is a anatomical structure morphogenesis; part of atrioventricular canal development
